# MBD1 (methyl-CpG binding domain protein 1)

Organism: Homo sapiens
Source: ChIP-Atlas target genes
Method: ChIP-seq peaks within 1 kb of the transcription start site, averaged over public experiments; at most 1,000 genes are listed

Genes ranked by mean peak score (1000):
NPAS4, XKR7, IQSEC3, MTRNR2L2, HTR5A, MTRNR2L8, RAB37, CELSR3, GLRA1, CPLX2, L1CAM, BARHL1, SNAP25, RGPD2, RGPD1, NTSR2, ABCA3, EPHA10, EIF5A2, LHFPL5, PDE1C, ABCC10, CHGB, SLC39A3, SST,
ASCL2, RPF1, MAPK14, NHLRC1, STAM2, SLC12A5, MAPK8IP2, MTRNR2L9, GTF3C3, STMN3, ARFGAP3, POM121L2, IRF9, STK25, PHF20, ANK1, SCRT2, PAXBP1, RANBP2, NPPB, GCC1, ATP5MC2, VWC2L, UTP11, NMI,
SETX, VGF, CCDC92B, IFT38, TTF1, UNC80, CDK5RAP1, STAT3, GRM1, PTPRN, CHRNB2, NDUFAF1, INTS5, SCRT1, CMSS1, DUS1L, ZNF843, HLTF, KCNK12, ZCCHC7, TNRC6A, EVI5, FIGLA, ELAVL2, GPR6,
SPDYE14, SPDYE10, HES3, RRP1B, HSF2BP, RAPGEF2, RPTOR, CD8A, OGDHL, MMP24, TASOR, KCNIP4, BASP1, WDR36, NRSN1, ZNF879, FITM2, RPS7, STX16, ARL6IP1, WASHC2C, SOX5, NAV3, TMEM181, MARCHF4,
PET117, KAT14, SEZ6, VPS16, PCED1A, SRRM3, KCNH6, KRTAP9-6, PDE4C, NDUFAF5, ESF1, BAIAP2L2, CELF2, CRYBB2, ZFP90, DHX40, CYB5R4, SVOP, CWC25, TTC33, TAOK2, KDELR1, RPL31, LRRC10B, AIFM2,
ZMYM3, LDB2, CCDC124, RPA2, CACNG2, IPO4, FUT5, HSF4, CFAP20, SCGN, SHOX2, VPS29, TEFM, RAD9B, GPRC5B, GABRA2, CDIP1, GRM2, SLC35F3, GABRA4, PLA2G7, IDH3B, NICOL1, CFAP276, MECOM,
C10orf88, TRA2B, BAIAP2, NEURL2, HMGA2, CTSA, RNF130, CHGA, QRFPR, OR10G9, SCRIB, H4C12, PDE4B, MRPL39, PRMT5, LRRC59, PIGL, OXA1L, KCNB1, UBOX5, GRIA2, FASTKD5, TMED1, SLITRK3, TACO1,
H4C11, ELMOD1, ZNF280D, ZFR, NDP, KDM3A, IKZF3, SNRNP35, TBC1D19, RPH3A, PHYH, TBC1D15, CENPA, RBM24, TYR, SDAD1, MIS18BP1, HOXC8, UBE2L3, RBM28, SNX16, SAR1B, SAE1, TMEM101, NGDN,
DHDDS, NSUN5, CHRM4, PLEKHM3, DNAJC6, ACBD4, PDE1A, CSAG3, MDP1, TAP1, ZNF570, ZNF569, AAR2, WT1, ZNF461, POLE2, TMEM170A, MESP1, SEMA3B, HOXB13, VPS35L, PSMD4, MTRNR2L10, SACK1D, YJU2,
PPP2R2C, DIABLO, ZFPM1, MRPL44, ZCCHC3, TAF5, ELAPOR1, EIF2B3, RABGGTA, ZCWPW1, MEPCE, STX6, COX16, AHCY, PABPC5, GABRA3, BCL9, RAB5IF, LCK, ZNF462, MDGA1, ZBTB20, RHEB, EPHA4, TMEM242,
STX8, CFAP52, MAPT, IFT56, SLC25A21, ABT1, GTF2H2C, ZNF280C, GTF2IRD2, KLK10, GFRA1, PPARD, ZFYVE27, CXXC4, RAD54L2, NPAS3, GINS1, FOXN1, TNR, TRIP4, OXTR, FOXS1, FAM227B, DTWD1, BRINP3,
DTD2, RTEL1, PSMB5, FAIM, YPEL3, PGBD5, INO80C, WDR11, IGSF5, SEC14L1, SMG8, NRL, BRWD3, NME1-NME2, NME1, GTF2H2C_2, TOMM22, RILP, H4C3, AGK, COMMD1, CCR7, AEBP2, SNX6, CST9,
ARRDC2, UBE2B, RPS13, DDX1, CDKL3, BANP, UGT3A2, SPATA13, FLI1, GOT2, EFHD1, RBM45, IPO7, SLC45A4, ZNF391, LOC112694756, TRIM44, HDHD5, GLS2, TUBGCP3, CCT4, SULT6B1, PNPT1, CEBPZOS, SPOP,
WASHC2A, TBL3, KLK14, TEX14, RAD51C, ATP9B, ALKBH2, ZSWIM2, RBFOX3, CLEC12B, PTGES3, PRDM6, WDR74, RAPH1, ZNF23, CSTF1, AURKA, MTERF1, KRR1, AARS2, TRMT10C, STXBP3, COX6C, GPR78, RPL10A,
MIA2, LONP1, KCNG3, CATSPERD, WDR24, H4C15, H4C14, MTF2, CCDC83, HIC1, CHCHD2, ZC3HC1, USP14, BBS5, HES6, BCL6, NDUFS3, KBTBD4, HYLS1, DUS2, DEF8, DDX28, ZNF473, VRK3, C4B_2,
C4B, MPDU1, LOC100996842, HDAC4, KANSL3, FAM133B, HEMK2, IL1R2, PRRG2, NOSIP, RPL23, PSMD3, PRMT8, PSMF1, G6PC3, VTA1, R3HCC1, NMBR, NDUFC2-KCTD14, NDUFC2, SLC16A3, USP39, HLCS, LRRC37A3, ABHD16A,
MLNR, MAD2L1BP, ZNF850, GJA10, TMEM268, PROX1, GTF2H2, TOP3B, SFT2D3, GRIN2A, TMEM106C, KRTAP23-1, RGPD8, RGPD5, RBM12, CPNE1, GTF2IRD2B, ANP32E, PTPRS, NOL3, GCLC, ENDOG, GBA1, DSTYK, CCNC,
EIF3C, UBA52, CHMP3, ZSCAN12, TAF1C, DCP1A, PAQR4, MED23, CTXN2, AP5S1, OPLAH, FAM241A, PRR14, LONP2, LMOD1, ETS1, ABCC11, RPS15, ZNF554, MESP2, HECTD1, CENPS-CORT, CENPS, VPS25, TRPC5,
RTL4, LOC110384692, C4A, NOL7, TXNRD1, CRH, SPHK1, SLPI, RPL41, HEY1, EDEM2, SEZ6L2, RPL37, SCAMP5, HOXA3, HNF4G, WFDC3, S100A8, MRPL53, IZUMO2, EIF3CL, DNTTIP1, KAT5, FASTKD2, TOMM5,
MBIP, TOLLIP, ASCL5, ZGPAT, KATNA1, ARFRP1, TSSK6, NDUFA13, DNAJC15, MCAT, SDHAF1, GGA2, DYRK4, ADRA1D, GAGE2C, GAGE2B, GAGE2A, FBXW9, SNRPD1, EXOC2, VARS2, TRPC4AP, POLR2J3, THBS1, NUF2,
TCHP, SRP19, XKR4, ATXN2L, ARHGAP6, RHOH, ZNF205, PBK, NOMO3, CDC25B, TAP2, NFE2L1, HSPA6, DNAJC2, MIR1-1HG, PC, C15orf40, PPIG, NSG2, CAMLG, TTC1, EPB41L4B, BOLA1, SDCBP2, SCAP,
OPA1, MTIF2, HEATR5A, FAAH, NUP35, MDC1, TEX15, RFC3, MCOLN1, ZC3H6, RUNDC3A, HSD3B7, SEMA3A, PCNA, NUP153, NAF1, HSPA9, ANKAR, SULT1A4, SULT1A3, TMEM220, CCNL1, PSMB6, WDR48, SCN11A,
RHOT2, MOK, ATP6V1B2, ZNF268, ACTL6B, SNRNP70, RMND5A, NR1H2, TCFL5, SNRPB, NDUFS7, IFNE, GPR88, TSLIG3B, CACNG7, ATAD5, SNRPB2, SH3RF3, TCF12, TMEM259, LRRC71, ZNF501, TFPT, PRPF31, OVCA2,
EZH1, CLK1, MRPL45, TRAPPC5, TFRC, OR7G2, KCNH4, FRG1, AQR, DNPH1, SUMF1, METTL5, SLC7A6OS, PRMT7, ANTKMT, GEMIN5, MEIS1, OS9, FUCA1, TBX3, PARL, NOC3L, MRPL52, AOX1, NPM1,
SLC44A1, NLE1, DLG2, TPD52L2, INTS12, GSTCD, SOX8, LMF1, EPRS1, TMEM8B, FAM221B, STAU1, IFT172, DRG2, CRB1, CLVS1, HAUS4, EIF4A3, DNAJB2, SEPTIN5, H2BC17, H2AC17, CCKBR, HSPA2, FRA10AC1,
POLR2C, ZNF37A, RFX3, COCH, HRH3, TRMT61B, RIF1, NSFL1C, NRXN1, GRAMD1B, CUL9, CCDC174, TOMM20, PCK2, FAM8A1, ITPR1, C1orf115, CIMIP6, SF3A3, CCDC107, ALKBH3, UTP25, SPRYD4, CELF4, SNRPC,
PLEKHG4, ZNF165, MRM3, GLOD4, PDE12, CDC73, ELOVL2, EIF2D, TSEN15, SLC25A39, AKAIN1, ZNF337, PDGFRA, MEIS2, DCAF11, SH3GL1, CPNE9, NDUFAB1, GNAI2, FBLL1, LRRC73, IFI16, FBXL19, DPY19L4, RUSF1,
NAGK, TWSG1, TIMM22, CDS2, NET1, SYCP2, FAM217B, SLC2A4, AJUBA, RARS1, LDAH, TSFM, TAB1, RIPOR2, HS3ST2, FBXO17, DHRS4, CLCN7, METTL2A, COPS7B, BIRC5, RBM22, RHBDD1, TATDN3, RYR3,
PIGU, NSL1, CES3, SRFBP1, SCFD1, NDUFA12, MRPL21, IGHMBP2, HPCA, FASTKD1, ZNF264, RTTN, COA3, CNTD1, AK2, TM9SF1, SSNA1, SLC8A2, ICAM1, DHRS4L2, ANAPC2, ZNFX1, WDR70, TM9SF4, RFC1,
POLR2M, LUC7L2, TBC1D13, RAD50, NOP58, CTNNB1, CENPB, TPK1, PINLYP, PIGH, MITD1, MFF, AP3S2, TSR3, GNPTG, ARL4A, STX18, MRPL38, D2HGDH, RPL27, DYRK3, BCL7C, ZSCAN25, MRPL19, GDF5,
CEP250, ABCB6, MAFB, GSX1, EPS15L1, POLR3D, CCDC126, NOMO2, CENPV, YIF1A, HPCAL1, HIRIP3, PMVK, ZNF460, RNF212B, PPA2, FAM151B, CPQ, COIL, SLC25A19, EIF4G3, DDX17, CYP20A1, SAYSD1, PNMT,
MTMR9, MEST, USP42, PDIA6, KIF15, KIAA1143, BMS1, HAT1, FUS, CPNE5, MRPS17, LAMTOR5, AP3M2, UBE2S, CSTPP1, CCDC134, PLCB1, MRPS10, KIF18B, DNAJB6, CNPY1, TMBIM6, SNF8, ERCC3, BCL11A,
PKIG, XKR9, PDHB, LACTB2, H4C4, AATF, WASHC1, SLC25A51, ICE2, DUSP4, PAFAH2, RAB12, BRMS1L, PAQR7, CASC3, AIP, NUDT15, NFE2L2, CALM2, SERPINA7, MFAP3L, G0S2, DHX8, DENND2B, DEF6,
NIP7, MRPL16, COG8, ZNF74, SCNN1G, BRK1, NUTM1, NOP10, H4C8, USP21, NOMO1, GDAP1L1, CDIPT, UTP3, MRPS23, HBQ1, GOPC, USPL1, NPDC1, HMGB1, FOSL2, EFCAB13, DYNC2I2, ABCC6, FGF13,
ZNF606, TAF13, KRI1, KCNN3, FEM1A, C8orf82, DPH7, DMAP1, CEMP1, ACVR2A, ZNF83, SURF6, SGTA, MANBAL, LRIF1, CSF2RB, RAB3C, DDX27, USP17L5, USP17L30, USP17L29, USP17L28, USP17L27, USP17L26, USP17L25,
USP17L24, THEM4, MEMO1, ZNF256, PSMC4, NECAP2, SMC3, RRP15, ZNF589, NOC4L, HAUS6, DDX51, EAPP, CHFR, TMEM208, SLC33A1, RFLNA, PCDHA8, OR10D3, MAP2K1, FBXL9P, GSDMD, ZNF764, TINF2, PODXL2,
MIPOL1, GOLGA3, ZER1, MKS1, MBD1, TNFRSF11B, SLC25A10, PPP1R37, FGF14, COMMD2, COLEC10, FMC1-LUC7L2, FAM220A, CBFA2T2, SLC35F5, POLR1H, SDHAF3, POLR1F, HDAC2, GRIA3, CRHR1, CFAP206, HBS1L, COX7A2, NUP214,
KHK, RPL38, TK1, SCG3, CRKL, CDK5RAP3, CCDC138, ZNF318, TRIM45, VNN3P, SNAI1, RALGAPA1, ARL14EP, EGLN3, ZNF721, PIGG, NPHS1, NKX2-1, NFIA, MRPS18C, HELQ, SUPT7L, SLC4A1AP, KCNAB2, DIP2B,
VPS33A, RPP14, PRDX1, HTD2, ZNF805, SYP, RPP40, DNTTIP2, DDX47, TMEM18, RNF43, MTRES1, LARS1, BRF2, BBS1, TANK, TSEN54, TENM2, GPR149, GOSR1, CASKIN2, HAUS5, ERLEC1, DENR, ASB3,
AP3B2, YPEL1, MOB4, LAMP1, DYNLRB2, ZFHX3, FAM43A, UBE2Q1, E2F6, TMEM109, OPCML, MNAT1, SLC71A3P, IFTAP, G3BP1, C1QL4, SGK1, HERC5, STK10, NUP107, DARS1, CWF19L1, BTG1, PSMC1, DDX19A
